Pathway: BIOCARTA_VEGF_PATHWAY
Species: Rattus norvegicus
Database: MSigDB C2, Enrichment Map gene sets
Note: members projected from human orthologs

Genes (25):
Prkcb, Vegfa, Flt4, Hras, Eif1, Shc1, Vhl, Eif2b4, Eif2s3, Arnt, Pik3r1, Eif2s2, Plcg1, Eif2b1, Pik3cg, Elavl1, Eif2b5, Eif2s1, Eif2b3, Eif1ax, Nos3, Flt1, Eif2b2, Hif1a, Prkca
